# DNA double-strand break attachment to nuclear envelope

Organism: Rattus norvegicus
Source: Gene Ontology annotations
Aspect: biological process
Evidence codes: IEA electronic annotation; ISO sequence orthology; ISS sequence or structural similarity

A process in which the DNA double-strand breaks are attached to the inner surface of the nuclear envelope proximal to the spindle pole body, or iMTOCs.

Genes annotated directly (3):
- Iffo1 (intermediate filament family orphan 1): involved in, ISO
- Lmna (lamin A/C): involved in, ISS; ISO
- Xrcc4 (X-ray repair cross complementing 4): involved in, IEA; ISO

Identifier: GO:1990683
Parent terms: is a chromosome attachment to the nuclear envelope
